Relations of Homo sapiens PFKFB4 in MSigDB transcription factor motif sets, through Pathway Commons

PFKFB4 has its expression controlled by AR; ELF1; FOXO4; LEF1; SP1; SPI1.